Organism: Homo sapiens
Source: Enrichr library DisGeNET
Set type: genes associated with a disease
Resource: https://www.disgenet.org

Genes (19):
- LCAT (lecithin-cholesterol acyltransferase)
- LPL (lipoprotein lipase)
- APOB (apolipoprotein B)
- APOA1 (apolipoprotein A1)
- SCARB1 (scavenger receptor class B member 1)
- GPR162 (G protein-coupled receptor 162)
- APOC3 (apolipoprotein C3)
- LPA (lipoprotein(a))
- CRP (C-reactive protein)
- CETP (cholesteryl ester transfer protein)
- APOA2 (apolipoprotein A2)
- NAT10 (N-acetyltransferase 10)
- APOA4 (apolipoprotein A4)
- APOE (apolipoprotein E)
- PLTP (phospholipid transfer protein)
- LIPG (lipase G, endothelial type)
- LPAL2 (lipoprotein(a) like 2 (pseudogene))
- LIPC (lipase C, hepatic type)
- GALNT2 (polypeptide N-acetylgalactosaminyltransferase 2)

Set: Cholesteryl Ester Transfer Protein Deficiency
